Organism: Mus musculus
Source: miEAA, GO Annotations mature

microRNAs (1):
- mmu-miR-133a-3p

microRNA set: negative regulation of adenylate cyclase-activating adrenergic receptor signaling pathway involved in heart process (GO:0140199)
